# PMC5955399-oncotarget-09-23274-s006.xlsx-cluster 0 Up-Chromatin Organisation Pathway P 3 3E-9

Organism: Homo sapiens
Source: Enrichr library Rummagene signatures
Set type: gene sets mined from supplementary tables of open-access papers
Resource: https://rummagene.com/

Labelled up (43):
- MORF4L2 (mortality factor 4 like 2)
- TBL1XR1 (TBL1X/Y related 1)
- ATF7IP (activating transcription factor 7 interacting protein)
- KMT2A (lysine methyltransferase 2A)
- H4C12 (H4 clustered histone 12)
- KDM1A (lysine demethylase 1A)
- SMARCC1 (SWI/SNF related BAF chromatin remodeling complex subunit C1)
- H4C11 (H4 clustered histone 11)
- PHF8 (PHD finger protein 8)
- KDM5B (lysine demethylase 5B)
- GATAD2A (GATA zinc finger domain containing 2A)
- H4C14 (H4 clustered histone 14)
- CHD3 (chromodomain helicase DNA binding protein 3)
- KMT2C (lysine methyltransferase 2C)
- H4C15 (H4 clustered histone 15)
- KMT5B (lysine methyltransferase 5B)
- CREBBP (CREB binding lysine acetyltransferase)
- PBRM1 (polybromo 1)
- H4C16 (H4 histone 16)
- H4C6 (H4 clustered histone 6)
- H4C8 (H4 clustered histone 8)
- H4C1 (H4 clustered histone 1)
- MSL1 (MSL complex subunit 1)
- ASH1L (ASH1 like histone lysine methyltransferase)
- SMARCE1 (SWI/SNF related BAF chromatin remodeling complex subunit E1)
- SUZ12 (SUZ12 polycomb repressive complex 2 subunit)
- H4C4 (H4 clustered histone 4)
- EPC1 (enhancer of polycomb 1)
- H4C9 (H4 clustered histone 9)
- H4C3 (H4 clustered histone 3)
- ZZZ3 (zinc finger ZZ-type containing 3)
- SMARCA4 (SWI/SNF related BAF chromatin remodeling complex subunit ATPase 4)
- REST (RE1 silencing transcription factor)
- CHD4 (chromodomain helicase DNA binding protein 4)
- SETD2 (SET domain containing 2, histone lysine methyltransferase)
- KDM3A (lysine demethylase 3A)
- BRWD1 (bromodomain and WD repeat domain containing 1)
- MORF4L1 (mortality factor 4 like 1)
- BRD8 (bromodomain containing 8)
- H4C2 (H4 clustered histone 2)
- H4C5 (H4 clustered histone 5)
- EZH2 (enhancer of zeste 2 polycomb repressive complex 2 subunit)
- H4C13 (H4 clustered histone 13)

Study: PMC5955399
